# negative regulation of vascular associated smooth muscle cell migration (GO:1904753)

Organism: Homo sapiens
Source: miEAA, GO Annotations indirect mature

microRNAs (73):
- hsa-miR-4668-5p
- hsa-miR-214-5p
- hsa-miR-1-3p
- hsa-miR-6761-3p
- hsa-miR-6811-3p
- hsa-miR-124-3p
- hsa-miR-214-3p
- hsa-miR-155-3p
- hsa-miR-6745
- hsa-miR-7844-5p
- hsa-miR-548j-3p
- hsa-miR-548aj-3p
- hsa-miR-218-5p
- hsa-miR-21-5p
- hsa-miR-3685
- hsa-miR-6779-5p
- hsa-miR-548ah-3p
- hsa-miR-6828-3p
- hsa-miR-887-5p
- hsa-miR-133a-3p
- hsa-miR-6071
- hsa-miR-363-5p
- hsa-miR-6883-5p
- hsa-miR-4728-5p
- hsa-miR-548aq-3p
- hsa-miR-3689b-3p
- hsa-miR-497-5p
- hsa-miR-499a-3p
- hsa-miR-921
- hsa-miR-6825-3p
- hsa-miR-6799-5p
- hsa-miR-892a
- hsa-miR-30b-3p
- hsa-miR-149-3p
- hsa-let-7c-5p
- hsa-miR-145-3p
- hsa-let-7i-5p
- hsa-miR-1185-5p
- hsa-miR-30c-2-3p
- hsa-miR-30c-1-3p
- hsa-miR-6831-3p
- hsa-miR-3606-5p
- hsa-miR-20a-5p
- hsa-miR-6788-5p
- hsa-miR-8064
- hsa-miR-3679-5p
- hsa-miR-6513-5p
- hsa-miR-3165
- hsa-miR-450a-1-3p
- hsa-miR-3122
- hsa-miR-6780a-5p
- hsa-let-7b-5p
- hsa-miR-223-3p
- hsa-miR-3605-5p
- hsa-miR-6514-3p
- hsa-miR-548x-3p
- hsa-miR-135b-5p
- hsa-miR-26b-5p
- hsa-miR-3913-5p
- hsa-miR-23a-3p
- hsa-miR-6785-5p
- hsa-miR-3174
- hsa-miR-1273h-5p
- hsa-miR-92a-3p
- hsa-miR-10b-5p
- hsa-miR-548am-3p
- hsa-miR-7106-5p
- hsa-miR-34a-5p
- hsa-miR-383-3p
- hsa-miR-548ae-3p
- hsa-miR-3689c
- hsa-miR-3689a-3p
- hsa-miR-122b-5p
